potassium channel activator activity
Drosophila melanogaster, Gene Ontology annotations

Binds to and increases the activity of a potassium channel, resulting in its opening.

Identifier: GO:0099104
Parent terms: is a potassium channel regulator activity; is a channel activator activity
Aspect: molecular function
Evidence codes: IDA direct assay

Genes annotated directly (2):
- Hk (Hyperkinetic): enables, IDA PMID:9497369
- qvr (quiver): enables, IDA PMID:24613312
